Activin recp
Homo sapiens, Enrichr library Pfam Domains 2019

Set type: genes whose proteins contain a domain or belong to a family
Resource: https://pfam.xfam.org/

Genes (9):
ACVR1 ACVR1B TGFBR1 ACVR2A AMHR2 BMPR1B BMPR1A ACVR2B BMPR2
